# resistance to cerulenin

Organism: Schizosaccharomyces pombe
Source: PomBase single-locus phenotype annotations

An increased chemical resistance phenotype observed in the vegetative growth phase of the life cycle in which cells grow in the presence of a higher concentration of cerulenin than normal.

Genes whose perturbation gives this phenotype (1):
- bfr1 (plasma membrane brefeldin A efflux transporter Bfr1): bfr1+ (wild_type, Overexpression, cell growth assay) PMID:7883711

Identifier: FYPO:0001941
Synonyms: resistance to cerulenin during vegetative growth; resistant to cerulenin
Parent terms: is a increased resistance to chemical during vegetative growth
